Organism: Homo sapiens
Source: miEAA, TransmiR Transcription factors precursor

microRNAs (2):
- hsa-mir-10396a
- hsa-mir-3648-2

microRNA set: IRF5
